late endosome to vacuole transport (GO:0045324)
Rattus norvegicus, miEAA, GO Annotations indirect mature

microRNAs (1):
rno-miR-30a-5p
